Organism: Homo sapiens
Source: Enrichr library lncHUB lncRNA Co-Expression
Set type: genes whose expression correlates most with the named gene across public RNA-seq samples
Resource: https://amp.pharm.mssm.edu/lnchub/

Genes (100):
- ACYP2 (acylphosphatase 2)
- ADGRL1 (adhesion G protein-coupled receptor L1)
- ARHGAP33 (Rho GTPase activating protein 33)
- ARIH2 (ariadne RBR E3 ubiquitin protein ligase 2)
- ATP6V0E2 (ATPase H+ transporting V0 subunit e2)
- BRD3OS (BRD3 opposite strand)
- C3orf18 (chromosome 3 open reading frame 18)
- C3orf62 (chromosome 3 open reading frame 62)
- CACNG7 (calcium voltage-gated channel auxiliary subunit gamma 7)
- CCDC180 (coiled-coil domain containing 180)
- CDKL3 (cyclin dependent kinase like 3)
- CHST10 (carbohydrate sulfotransferase 10)
- CLCN6 (Cl-/H+ antiporter 6)
- CLHC1 (clathrin heavy chain linker domain containing 1)
- CLIP3 (CAP-Gly domain containing linker protein 3)
- CRTC1 (CREB regulated transcription coactivator 1)
- CSTPP1 (centriolar satellite-associated tubulin polyglutamylase complex regulator 1)
- DCAKD (dephospho-CoA kinase domain containing)
- DNAJC18 (DnaJ heat shock protein family (Hsp40) member C18)
- DPY19L3 (dpy-19 like C-mannosyltransferase 3)
- EID2B (EP300 interacting inhibitor of differentiation 2B)
- EPM2AIP1 (EPM2A interacting protein 1)
- EVI5L (ecotropic viral integration site 5 like)
- EXOG (exo/endonuclease G)
- FAM120C (family with sequence similarity 120 member C)
- FAM193A (family with sequence similarity 193 member A)
- FAM228B (family with sequence similarity 228 member B)
- FAM229B (family with sequence similarity 229 member B)
- GPR135 (G protein-coupled receptor 135)
- GPR173 (G protein-coupled receptor 173)
- GRIK5 (glutamate ionotropic receptor kainate type subunit 5)
- GRK4 (G protein-coupled receptor kinase 4)
- ICA1L (islet cell autoantigen 1 like)
- KLHDC1 (kelch domain containing 1)
- LRRC37A3 (leucine rich repeat containing 37 member A3)
- LRRC37B (leucine rich repeat containing 37B)
- LRRC4B (leucine rich repeat containing 4B)
- MAPK8IP1 (mitogen-activated protein kinase 8 interacting protein 1)
- MEGF8 (multiple EGF like domains 8)
- MORN4 (MORN repeat containing 4)
- NICN1 (nicolin 1, tubulin polyglutamylase complex subunit)
- NISCH (nischarin)
- NKIRAS1 (NFKB inhibitor interacting Ras like 1)
- NOXRED1 (NADP dependent oxidoreductase domain containing 1)
- NPAS3 (neuronal PAS domain protein 3)
- NPIPB6 (nuclear pore complex interacting protein family member B6)
- NPIPB7 (nuclear pore complex interacting protein family member B7)
- NPIPB9 (nuclear pore complex interacting protein family member B9)
- P4HTM (prolyl 4-hydroxylase, transmembrane)
- POMGNT2 (protein O-linked mannose N-acetylglucosaminyltransferase 2 (beta 1,4-))
- POMT1 (protein O-mannosyltransferase 1)
- POU6F1 (POU class 6 homeobox 1)
- PPP5D1P (PPP5 tetratricopeptide repeat domain containing 1, pseudogene)
- PXK (PX domain containing serine/threonine kinase like)
- RAB39B (RAB39B, member RAS oncogene family)
- RBM5 (RNA binding motif protein 5)
- RNF146 (ring finger protein 146)
- RRAGB (Ras related GTP binding B)
- RUFY3 (RUN and FYVE domain containing 3)
- SMARCD3 (SWI/SNF related BAF chromatin remodeling complex subunit D3)
- SRGAP3 (SLIT-ROBO Rho GTPase activating protein 3)
- STK33 (serine/threonine kinase 33)
- SUGP2 (SURP and G-patch domain containing 2)
- TBKBP1 (TBK1 binding protein 1)
- TNPO2 (transportin 2)
- TUBGCP4 (tubulin gamma complex component 4)
- VN1R1 (vomeronasal 1 receptor 1)
- WDR48 (WD repeat domain 48)
- WDR6 (WD repeat domain 6)
- ZDHHC15 (zDHHC palmitoyltransferase 15)
- ZFHX2 (zinc finger homeobox 2)
- ZFP2 (ZFP2 zinc finger protein)
- ZKSCAN7 (zinc finger with KRAB and SCAN domains 7)
- ZMAT1 (zinc finger matrin-type 1)
- ZNF132 (zinc finger protein 132)
- ZNF135 (zinc finger protein 135)
- ZNF177 (zinc finger protein 177)
- ZNF346 (zinc finger protein 346)
- ZNF382 (zinc finger protein 382)
- ZNF404 (zinc finger protein 404)
- ZNF429 (zinc finger protein 429)
- ZNF433 (zinc finger protein 433)
- ZNF445 (zinc finger protein 445)
- ZNF471 (zinc finger protein 471)
- ZNF559-ZNF177 (ZNF559-ZNF177 readthrough)
- ZNF582 (zinc finger protein 582)
- ZNF583 (zinc finger protein 583)
- ZNF621 (zinc finger protein 621)
- ZNF660 (zinc finger protein 660)
- ZNF665 (zinc finger protein 665)
- ZNF667 (zinc finger protein 667)
- ZNF677 (zinc finger protein 677)
- ZNF708 (zinc finger protein 708)
- ZNF709 (zinc finger protein 709)
- ZNF835 (zinc finger protein 835)
- ZNF84 (zinc finger protein 84)
- ZNF853 (zinc finger protein 853)
- ZNF862 (zinc finger protein 862)
- ZSCAN18 (zinc finger and SCAN domain containing 18)
- ZSCAN30 (zinc finger and SCAN domain containing 30)

Gene list: KIF9-AS1
